MP_PULMONARY_ALVEOLAR_EDEMA
Mus musculus, MSigDB 2026.2.Mm, Mammalian Phenotype Ontology

an effusion of serous fluid into the pulmonary alveoli; usually caused by the movement of blood components through the pulmonary capillary walls as a result of a change in osmotic pressure, an increased permeability of the walls, or related factors

Exact source: MP:0010894

Members (7):
Asah1, Upk1a, Prdx6, Dpp4, Nos3, Ahr, Chd2
